DNA nuclease activity
Drosophila melanogaster, Gene Ontology annotations

Catalysis of the cleavage of ester linkages within deoxyribonucleic acid.

Identifier: GO:0004536
Synonyms: deoxyribonuclease activity
Parent terms: is a nuclease activity; is a catalytic activity, acting on DNA
Child terms with annotated genes: DNA endonuclease activity (40); DNA exonuclease activity (19)
Aspect: molecular function
Evidence codes: IBA biological aspect of ancestor; IDA direct assay

Genes annotated directly (2):
- Drep4 (DNA fragmentation factor-related protein 4): enables, IBA
- Sid (Stress induced DNase): enables, IDA PMID:25083901

Further genes annotated to more specific terms (53):
- Pld3 (Phospholipase D family member 3)
- hdm (hold'em)
- Dna2 (DNA replication helicase/nuclease 2)
- CG8679 (uncharacterized protein)
- Pms2 (Pms2)
- CG14120 (uncharacterized protein)
- CG3358 (uncharacterized protein)
- CG33346 (uncharacterized protein)
- CG14118 (uncharacterized protein)
- EndoG (Endonuclease G)
- Snm1 (Snm1)
- PolD1 (DNA polymerase delta subunit 1)
- Dcr-2 (Dicer-2)
- CG42391 (uncharacterized protein)
- Tengl1 (Testis EndoG-Like 1)
- mei-9 (meiotic 9)
- Mlh1 (Mlh1)
- Exd2 (Exonuclease 3'-5' domain-containing 2)
- CG12917 (uncharacterized protein)
- CG3165 (uncharacterized protein)
- Tengl4 (Testis EndoG-Like 4)
- PolG1 (DNA polymerase gamma subunit 1)
- slx1 (nuclease slx1)
- Tengl2 (Testis EndoG-Like 2)
- Nbr (Nibbler)
- WRNexo (WRN exonuclease)
- RpS3 (Ribosomal protein S3)
- Snp (Snipper)
- Ude (Uracil-DNA degrading factor)
- CG3819 (uncharacterized protein)
- mus201 (mutagen-sensitive 201)
- CG14062 (uncharacterized protein)
- Dcr-1 (Dicer-1)
- Fen1 (Flap endonuclease 1)
- mre11 (meiotic recombination 11)
- Nthl1 (Nth-like DNA glycosylase 1)
- CG6171 (uncharacterized protein)
- Tengl3 (Testis EndoG-Like 3)
- Rad9 (Rad9)
- tos (tosca)
- Ogg1 (8-oxoguanine DNA glycosylase)
- Gen (XPG-like endonuclease)
- RpLP0 (Ribosomal protein LP0)
- AlkB (AlkB)
- PolA1 (DNA polymerase alpha subunit 1)
- CG7139 (uncharacterized protein)
- DNaseII (Deoxyribonuclease II)
- mus81 (mus81)
- CG43345 (uncharacterized protein)
- PolE1 (DNA polymerase epsilon subunit 1)
- CG6839 (uncharacterized protein)
- Rrp1 (Recombination repair protein 1)
- Tudor-SN (Tudor staphylococcal nuclease)
